# bioactive lipid receptor activity

Organism: Homo sapiens
Source: miEAA, miRPathDB GO Molecular function mature

microRNAs (1):
hsa-miR-148a-3p
